Organism: Mus musculus (genes given as human orthologs)
Source: Harmonizome dataset MPO Gene-Phenotype Associations
Set type: phenotype
Association: gene-phenotype associations from phenotyping studies of knockout mice
Measurement: association by various assays depending on phenotype

Genes (11):
- CYP27B1 (cytochrome P450 family 27 subfamily B member 1)
- IL6ST (interleukin 6 cytokine family signal transducer)
- CLCN7 (Cl-/H+ antiporter 7)
- TFAP2B (transcription factor AP-2 beta)
- PRLR (prolactin receptor)
- CLDN16 (claudin 16)
- SMPD3 (sphingomyelin phosphodiesterase 3)
- VDR (vitamin D receptor)
- CASR (calcium sensing receptor)
- GNAS (GNAS complex locus)
- COL1A1 (collagen type I alpha 1 chain)

Set: increased circulating parathyroid hormone level
greater blood concentration of the hormone that regulates and maintains intracellular calcium levels in the body (Mammalian Phenotype Ontology, MP_0002904)
Link: http://www.informatics.jax.org/searches/Phat.cgi?id=MP:0002904
